Organism: Mus musculus
Source: miEAA, miRTarBase mature

microRNAs (1):
- mmu-miR-425-5p

microRNA set: Rbmx
